# neurofibroma

Organism: Xenopus laevis
Source: Alliance of Genome Resources disease annotations
Evidence codes: IEA electronic annotation

A moderately firm, benign, encapsulated tumor resulting from proliferation of SCHWANN CELLS and FIBROBLASTS that includes portions of nerve fibers. The tumors usually develop along peripheral or cranial nerves and are a central feature of NEUROFIBROMATOSIS 1, where they may occur intracranially or involve spinal roots. Pathologic features include fusiform enlargement of the involved nerve. Microscopic examination reveals a disorganized and loose cellular pattern with elongated nuclei intermixed with fibrous strands. (From Adams et al., Principles of Neurology, 6th ed, p1016)

Associated genes (2):
- kit.S (KIT proto-oncogene receptor tyrosine kinase S homeolog): marker via orthology, IEA based on KIT (Hsa)
- kit.L (KIT proto-oncogene receptor tyrosine kinase L homeolog): marker via orthology, IEA based on KIT (Hsa)

Further genes annotated to more specific terms (13):
bglap.S, lztr1.L, lztr1.S, mxi1.L, mxi1.S, nf1.L, nf1.S, nf2.L, nf2.S, smarcb1.L, smarcb1.S, vegfa.L, vegfa.S

Identifier: DOID:962
Synonyms: neurofibromas
Parent terms: is a peripheral nerve sheath neoplasm
Child terms with annotated genes: neurofibrosarcoma (4); plexiform neurofibroma (2); neurofibromatosis (11)
